Organism: Mus musculus
Source: MSigDB 2026.2.Mm, Mammalian Phenotype Ontology

Members (226):
Col17a1, Foxn1, Cyp7a1, Sstr2, Mir203, Angpt2, Mme, Csgalnact1, Pkp1, Adam17, E2f1, Camk2a, Srebf2, Itga6, Diaph1, Gfra1, Neu1, Plcd1, Gnasas1, Lypd6, Il1rn, Casz1, Kat6a, Slc27a4, Tbx1,
Sfn, P3h1, Ro60, Krt71, Adamts17, Pak1ip1, Jdp2, Tspan32, Sc5d, Flg, Loricrin, Xpa, Hr, Pdgfra, Snap25, Psen1, Relb, Lpar4, Il36rn, Egfr, Itgb4, Foxp3, Eda, Cpvl, Col1a1,
Gja1, Ogfod1, Taar8c, Polh, Adtrp, Mecom, Chsy3, Abca12, Pdik1l, Mpv17, Ercc2, Zfpm2, Cdsn, Krt9, Gadd45a, Ldlr, Ptp4a2, Lum, Hoxb8, Nfkbia, Sox18, Lef1, Fbn1, Rag1, Trp63,
Cd47, Tie1, Atp7a, Ercc6, Dnm1l, Nsdhl, Stag1, Fgf10, Fasl, Ryr1, Ppard, Errfi1, Slc12a1, Pkd1, Krtap17-1, Prdx1, Adamts10, Runx1, Chrna2, Pdgfb, Ercc8, Ate1, Gfra2, Apc, Rxra,
Arrdc3, Ppp1r13b, Slc9a1, Ntf5, Edaradd, Rad23b, Pycr2, Lgals7, Sos1, Casp14, Ercc5, Notch2, Adamts3, Gorab, Idua, Vdr, Rb1, Krt16, Cfap53, Ripk4, Dsg4, Ptpn6, Svep1, Krt86, Tph2,
Dgat1, Xpc, Nfkbiz, Uros, Spink1, Pdx1, Gnptab, Scg5, Twf1, Nfkb1, Gnas, Jmjd6, Dpt, Rap1gds1, Psph, Calcrl, Polr1b, Fgf23, Card14, Cst6, Dsc1, Clec1b, Nprl3, Polb, Chst14,
Cdk13, Scd2, Scd1, Twist2, Sharpin, Fgfr2, Adamts2, Il17ra, Enpp1, Fas, Kcna5, Ovol1, Kmt2a, Pdcd6ip, Ercc1, Itgb2, Mir205, Nhsl2, Pbx1, Ppfibp2, Gba1, Elovl4, Lrig1, Mirc35hg, Kl,
Smad7, Sar1b, Abcg2, Alox12b, Ddb2, Lsr, Thbs1, Gcnt2, Alx4, Hmgn1, Flvcr1, Lgi3, Ctsl, Cdkn1a, Inpp5j, Il17c, Ttc7, Il17re, B4galt1, Lbr, N4bp1, Ahr, Ptch1, Tmem79, Morf4l1,
Slc35e1, Lrp6, Zdhhc21, Rhd, Gli3, Porcn, Htt, Hmbox1, Sepsecs, Mtmr11, Trp53, Plvap, Orai1, Mymx, Tbk1, Kcnj1, Chuk, Ptprz1, Fech, Itih5, Col5a1, Gnrh1, Dcn, Tal1, Gsdma3,
Lactb2

Gene list: MP_ABNORMAL_SKIN_CONDITION
any anomaly in the state or quality of the skin
Exact source: MP:0001191
